membrane attack complex
Macaca mulatta, Gene Ontology annotations

A protein complex produced by sequentially activated components of the complement cascade inserted into a target cell membrane and forming a pore leading to cell lysis via ion and water flow.

Identifier: GO:0005579
Synonyms: MAC; TCC; terminal complement complex
Parent terms: is a pore complex; is a plasma membrane protein complex
Aspect: cellular component
Evidence codes: IBA biological aspect of ancestor; IEA electronic annotation

Genes annotated directly (3):
- C5 (complement C5): part of, IEA
- C7 (complement C7): part of, IEA; IBA
- C8B (complement C8 beta chain): part of, IEA; IBA

Genes annotated directly: part of, IBA; IEA (4):
C6 C8A C8G C9
